microRNA set: GO0010043 response to zinc ion
Species: Rattus norvegicus
Database: miEAA, miRWalk GO mature

microRNAs (20):
rno-miR-145-5p, rno-miR-223-3p, rno-miR-138-5p, rno-miR-338-3p, rno-miR-132-3p, rno-miR-21-5p, rno-let-7b, rno-let-7i, rno-let-7i-5p, rno-let-7b-5p, rno-miR-129-5p, rno-let-7d-5p, rno-miR-494-3p, rno-miR-382-5p, rno-let-7d-3p, rno-miR-185-5p, rno-miR-92a-3p, rno-miR-320-3p, rno-let-7a-5p, rno-let-7c-5p
